Organism: Xenopus laevis
Source: Gene Ontology annotations
Aspect: biological process
Evidence codes: IEA electronic annotation; ISS sequence or structural similarity

Genes annotated directly (1):
- ormdl1.S (ORMDL sphingolipid biosynthesis regulator 1 S homeolog): acts upstream of or within, ISS; IEA

Genes annotated directly: acts upstream of or within, IEA (10):
- asah2.L (N-acylsphingosine amidohydrolase (non-lysosomal ceramidase) 2 L homeolog)
- acer2.L (alkaline ceramidase 2 L homeolog)
- acer1.L (alkaline ceramidase 1 L homeolog)
- ormdl1.L (ORMDL sphingolipid biosynthesis regulator 1 L homeolog)
- acer3.S (alkaline ceramidase 3 S homeolog)
- ormdl2.L (ORMDL sphingolipid biosynthesis regulator 2 L homeolog)
- ormdl2.S (ORMDL sphingolipid biosynthesis regulator 2 S homeolog)
- acer2.S (alkaline ceramidase 2 S homeolog)
- acer3.L (alkaline ceramidase 3 L homeolog)
- st6galnac6.S (ST6 (alpha-N-acetyl-neuraminyl-2,3-beta-galactosyl-1,3)-N-acetylgalactosaminide alpha-2,6-sialyltransferase 6 S homeolog)

Further genes annotated to more specific terms (27):
st8sia1.L, st3gal2.L, cers5.L, fa2h.S, gba2.S, gm2a.S, cers2.S, smpd4.L, gba1.L, fa2h.L, cers1.L, st3gal2.S, glb1l.L, sptssb.L, cers3.S, smpd1.L, cers5.S, samd8.S, cers3.L, cers1.S, st3gal8.S, galc.L, gm2a.L, cers6.L, st3gal1.S,
st3gal8.L, st3gal1.L

GO term: ceramide metabolic process
The chemical reactions and pathways involving ceramides, any N-acylated sphingoid.
Identifier: GO:0006672
Synonyms: ceramide metabolism
Parent terms: is a sphingolipid metabolic process
Child terms with annotated genes: ganglioside metabolic process (10); glycosylceramide metabolic process (3); ceramide biosynthetic process (21); ceramide catabolic process (7)
